Organism: Gallus gallus
Source: Gene Ontology annotations
Aspect: molecular function
Evidence codes: IBA biological aspect of ancestor

Genes annotated directly (2):
- A0A8V0XUZ9: enables, IBA
- SLC35D1 (solute carrier family 35 member D1): enables, IBA

GO term: UDP-glucuronate transmembrane transporter activity
Enables the transfer of a UDP-glucuronic acid from one side of a membrane to the other. UDP-glucuronic acid is a substance composed of glucuronic acid in glycosidic linkage with uridine diphosphate.
Identifier: GO:0005461
Synonyms: UDP-glucuronic acid transmembrane transporter activity
Parent terms: is a pyrimidine nucleotide-sugar transmembrane transporter activity; is a carboxylic acid transmembrane transporter activity
